Organism: Mus musculus
Source: miEAA, NPInter mature

microRNAs (15):
mmu-miR-1192, mmu-miR-135a-1-3p, mmu-miR-142a-3p, mmu-miR-1839-3p, mmu-miR-1953, mmu-miR-1958, mmu-miR-196a-5p, mmu-miR-196b-5p, mmu-miR-216b-5p, mmu-miR-291a-3p, mmu-miR-291b-3p, mmu-miR-463-3p, mmu-miR-495-3p, mmu-miR-719, mmu-miR-7a-1-3p

microRNA set: Zfc3h1
